# nuclear lumen (GO:0031981)

Organism: Mus musculus
Source: miEAA, GO Annotations indirect mature

microRNAs (15):
mmu-miR-1194, mmu-miR-136-5p, mmu-miR-297a-5p, mmu-miR-34b-5p, mmu-miR-466d-5p, mmu-miR-466i-5p, mmu-miR-466k, mmu-miR-466l-5p, mmu-miR-494-3p, mmu-miR-539-5p, mmu-miR-541-5p, mmu-miR-703, mmu-miR-706, mmu-miR-9-5p, mmu-miR-96-3p
